Organism: Drosophila melanogaster
Source: FlyEnrichr library GO Biological Process GeneRIF
Set type: genes linked to the term through PubMed papers that mention both

Genes (12):
- Nep4 (Neprilysin 4)
- C3G (C3G guanyl-nucleotide exchange factor)
- DAAM (Dishevelled Associated Activator of Morphogenesis)
- ths (thisbe)
- mir-1 (mir-1 stem loop)
- disf (disordered facets)
- Nedd4 (Nedd4)
- cact (cactus)
- org-1 (optomotor-blind-related-gene-1)
- htl (heartless)
- dl (dorsal)
- Mef2 (Myocyte enhancer factor 2)

Set: larval somatic muscle development (GO:0007526)
